GYG1 (Homo sapiens): relations recorded in MSigDB transcription factor motif sets

GYG1 has its expression controlled by ARNT; CEBPB; MEF2A; MYB; MYC; PAX3.